Cytoplasmic Ribosomal Proteins WP324
Danio rerio, FishEnrichr library WikiPathways 2018

Set type: genes taking part in a curated pathway

Genes (78):
faub, mrpl41, rpl10, rpl10a, rpl11, rpl12, rpl13, rpl14, rpl15, rpl17, rpl18, rpl18a, rpl19, rpl21, rpl22, rpl23, rpl23a, rpl24, rpl26, rpl27, rpl28, rpl29, rpl3, rpl30, rpl31,
rpl32, rpl34, rpl35, rpl35a, rpl36, rpl36a, rpl37, rpl37a, rpl38, rpl39, rpl4, rpl5a, rpl5b, rpl6, rpl7, rpl7a, rpl8, rpl9, rplp0, rplp1, rplp2a, rps10, rps11, rps12, rps13,
rps14, rps15, rps15a, rps16, rps17, rps18, rps19, rps2, rps21, rps23, rps24, rps25, rps26, rps27.2, rps27a, rps28, rps29, rps3, rps3a, rps4x, rps5, rps6, rps7, rps8a, rps8b,
rps9, rpsa, uba52
